Organism: Homo sapiens
Source: Enrichr library ARCHS4 TFs Coexp
Set type: genes whose expression correlates most with the named gene across public RNA-seq samples
Resource: http://amp.pharm.mssm.edu/archs4

Genes (299):
GOLT1B, ADAM20, GGNBP1, ANKAR, WDR17, RBSN, ANKRD28, SMIM35, CDH12P2, NHEJ1, ELOVL6, SNRPGP10, CNEP1R1, CORO2B, PRR14L, OFD1P6Y, C2orf69, C1QTNF9, NLGN3, CORT, HSPE1P27, EEF1DP4, C1GALT1C1L, METTL27, RP11-15B24.5,
OTOA, RPL23AP75, ZNF286B, RP11-379K17.5, PTPRM, TBX6, ATXN2, GABRG3, VTA1, PHB1P8, ING3, ATP6V1G1P7, ATP5PBP3, ZSCAN30, RP11-310H4.6, HMGB1P21, ZNF654, MAS1, TMPRSS7, METTL25, OLFM5P, OR9Q1, DTWD1, EXOSC3P1, NPM1P41,
MAPK1IP1L, ROBO2, RPL7P11, DDX28, BAG5, CYCSP34, RP11-54I5.1, PLPBP, COMMD2, PUS3, ZNF22, ASF1A, ANKRD46, SST, BDP1, RPS6P25, HSF2, RP11-263K4.1, ZNF652, CAPRIN2, NANP, CNTNAP3P1, PRSS46P, PRDM16, ZNF189,
RP11-90O23.1, VMA21, ATRX, ZNF148, ETV3, ATF4P1, ATP6AP1L, GTF2IP11, CPEB4, ATP5F1AP1, ARL4A, HMGN1P2, GTF2IRD2B, ARID4A, LIN7C, RAPGEF6, ZNF341, VN1R51P, NOL12, LGR5, CTD-2184D3.1, USH1G, NDUFS5P1, GAS2L3, SELENOK,
MFAP1P1, GNGT2, ZNF671, RPSAP14, ZNF253, TSEN54, LRRTM4, ADGRL2, SAP18P2, PABPC1L2A, TNKS, CEP44, DSTYK, IQCB2P, RPL15P21, ATXN7L3B, OR7D2, PDE6C, SACK1F, ZNF345, BCLAF1, PDHX, MTND6P18, AC008914.1, PUS10,
RP11-311B14.1, RPL13P6, RP11-1264N5.1, ADGRL3, FBXL4, IER3IP1, CHD9, ZC2HC1A, EEF1DP7, MKRN3, CASD1, RP11-423F24.3, TRIQK, ATP5F1AP10, GCNT1P3, GUCD1, AC013429.5, PGBD2, GTF2A1L, GABBR2, ZNF658B, RP11-694I15.7, C4orf17, GEN1, TBC1D24,
R3HDM2, SNTG1, NXNL2, TCF4, BOLA2P2, RNF13, CCDC169, PDZPH1P, CLCN5, FAM32A, KCTD20, HSPA8P9, RP11-449H3.1, ATF2, GYG2P1, PIH1D2, ZDHHC15, PRLHR, IQCC, RP3-476K8.4, RGSL1, HNRNPA1P72, CTA-313A17.3, TTC8, ZNF570,
RPL19P1, BPIFC, GPATCH1, RP11-534L6.3, ZBTB21, KCNMB3P1, FBXO11, PPP1R1C, ZNF700, SPATA6L, TBC1D10A, VN1R81P, RPSAP47, PCBP3, PDCD5P2, MTND5P2, MAPK10, CTD-3233P19.8, RP11-357G3.2, CRB1, ZNRF2, SEPTIN7, UBE3B, MKRN2, PRSS54,
POLR2B, ZNF660, IARS2P1, PLRG1, RPL30P13, IL1RAPL1, CTC-563A5.4, RPL24P4, RPS2P48, HSPB2, PCDHB8, RP11-174O3.3, RP11-49K24.6, FDCSP, CADPS2, RAD18, CHP1, TRIM23, ATF4P2, HSPA4L, IMPDH1P6, RP11-585F1.6, APC, RP11-532L16.1, RPL7AP73,
RP11-333A23.2, ATF4P4, CDH6, CTC-470C15.1, ZNF425, PMS2P5, SHISAL1, GHSR, SOX6, OR7A5, NBPF1, ZNF611, L3MBTL4, HMGB1P44, KLHL9, TRGV10, ASCC1, RSPRY1, FBXW11P1, ZNF146, RPL36AP41, MARCKS, SIKE1, PDCL, CENPS-CORT,
DTD2, ASXL3, CIMIP6, TRAPPC3L, SKIC3, NT5C, CTC-428G20.1, RP3-354N19.3, OR2AT4, HSDL1, NIFKP6, HAS1, SLC9D1, FAM91A1, PAIP1, RP11-460G11.2, CAPS2, DALRD3, ARB2A, NPY, R3HDM2P2, BBS7, OPN1SW, AKAP9, RTKN2,
MTND4P14, ZNF267, CEP41, CHRM5, NXPH1, CXADR, RP11-587D21.1, JAM2, ZNF286A, NOL4, DYNAP, PDCD5, RPL5P9, ATP5PDP1, UHRF2, SLC35A5, AC002543.2, MYCBP2, TPT1P3, LRRC49, ZNF234, RP11-486G15.1, ZNF124, TMEM87A

Gene set: ZNF658 human tf ARCHS4 coexpression
